choreaacanthocytosis
Saccharomyces cerevisiae S288C, Alliance of Genome Resources disease annotations

A neuroacanthocytosis characterized by progressive neurodegeneration and red cell acanthocytosis, with onset in the third to fifth decade of life and has material basis in homozygous or compound heterozygous mutation in the VPS13A gene, which encodes chorein, on chromosome 9q21.

Identifier: DOID:0050766
Synonyms: CHAC; chorea acanthocytosis; chorea acanthocytosis syndrome; choreo-acanthocytosis; choreoacanthocytosis; Levine-Critchley syndrome
Parent terms: is a autosomal recessive disease; is a neuroacanthocytosis
Evidence codes: IEA electronic annotation; IMP mutant phenotype; ISS sequence or structural similarity

Associated genes (1):
- VPS13 (membrane morphogenesis protein VPS13): implicated via orthology, IEA based on VPS13A (Hsa), Vps13 (Dme), Vps13a (Mmu) | implicated, IMP PMID:30093493; IMP PMID:32407779; IMP PMID:34201352; 7 more
